achromatopsia 7
Homo sapiens, Alliance of Genome Resources disease annotations

An achromatopsia that has material basis in homozygous or compound heterozygous mutation in the ATF6 gene on chromosome 1q23.

Identifier: DOID:0110009
Synonyms: ACHM7; ATF6-related condition; ATF6-RELATED DISORDERS
Parent terms: is a autosomal recessive disease; is a achromatopsia
Evidence codes: IAGP association of genotype and phenotype; IEA electronic annotation

Associated genes (1):
- ATF6 (activating transcription factor 6): implicated via orthology, IEA based on Atf6 (Mmu) | implicated, IAGP
